Cell type: D.c.tubule, Kidney
Species: Mus musculus
Database: singleCellBase
Papers: Only Hyperuricemia with Crystalluria, but not Asymptomatic Hyperuricemia, Drives Progression of Chronic Kidney Disease
Tissue: Kidney

Markers, PMID 32938648 (5):
- Trom6
- Slc8a1 (solute carrier family 8 (sodium/calcium exchanger), member 1)
- Wnk1 (WNK lysine deficient protein kinase 1)
- Slc12a3 (solute carrier family 12, member 3)
- Klhl3 (kelch-like 3)
